Regulation of CDH11 Expression and Function
Homo sapiens, Harmonizome dataset Reactome Pathways 2024

Link: https://reactome.org/PathwayBrowser/#/R-HSA-9759475
Set type: pathway
Association: protein-pathway associations from curated pathways
Measurement: association by literature curation

Genes (28):
TNRC6C, AGO1, CTNNB1, FOXF1, ADAM33, AGO4, ILF3, CDH8, TNRC6A, CTNND1, CDH24, AGO2, CTNNA1, SNAI1, AGO3, HOXC8, ZEB2, MOV10, JUP, AMOT, HEYL, BHLHE22, SP1, ADAM19, TNRC6B,
CDH11, ANGPTL4, PRDM8
